# EKC/KEOPS complex

Organism: Macaca mulatta
Source: Gene Ontology annotations
Aspect: cellular component
Evidence codes: IBA biological aspect of ancestor; IEA electronic annotation

A protein complex involved in t6A tRNA modification. For example, in Saccharomyces cerevisiae the complex contains Bud32p, Kae1p, Gon7p, Cgi121p, and Pcc1p.

Genes annotated directly (6):
- GON7 (GON7 subunit of KEOPS complex): part of, IBA; IEA
- LAGE3 (L antigen family member 3): part of, IBA
- LOC703985 (EKC/KEOPS complex subunit LAGE3): part of, IBA
- OSGEP (O-sialoglycoprotein endopeptidase): part of, IEA; IBA
- TP53RK (TP53 regulating kinase): part of, IBA; IEA
- TPRKB (TP53RK binding protein): part of, IBA; IEA

Identifier: GO:0000408
Synonyms: endopeptidase-like kinase chromatin-associated protein complex; KEOPS/EKC complex; kinase, putative endopeptidase and other proteins of small size protein complex
Parent terms: is a transferase complex
